# coenzyme A transmembrane transport

Organism: Sus scrofa
Source: Gene Ontology annotations
Aspect: biological process
Evidence codes: IEA electronic annotation

The process in which coenzyme A is transported across a membrane. Coenzyme A, 3'-phosphoadenosine-(5')diphospho(4')pantatheine, is an acyl carrier in many acylation and acyl-transfer reactions in which the intermediate is a thiol ester.

Genes annotated directly (2):
- SLC25A17 (solute carrier family 25 member 17): involved in, IEA
- SLC25A42 (solute carrier family 25 member 42): involved in, IEA

Further genes annotated to more specific terms (1):
- SLC25A16 (solute carrier family 25 member 16)

Identifier: GO:0035349
Synonyms: coenzyme A membrane transport
Parent terms: is a coenzyme A transport; is a purine-containing compound transmembrane transport
Child terms with annotated genes: mitochondrial coenzyme A transmembrane transport (2)
